Organism: Homo sapiens
Source: Enrichr library DisGeNET
Set type: genes associated with a disease
Resource: https://www.disgenet.org

Genes (92):
- PRAME (PRAME nuclear receptor transcriptional regulator)
- CDK6 (cyclin dependent kinase 6)
- BRD4 (bromodomain containing 4)
- BRD3 (bromodomain containing 3)
- GLI1 (GLI family zinc finger 1)
- GLI3 (GLI family zinc finger 3)
- BMP7 (bone morphogenetic protein 7)
- APEX1 (apurinic/apyrimidinic endodeoxyribonuclease 1)
- INPP5E (inositol polyphosphate-5-phosphatase E)
- CIP2A (cellular inhibitor of PP2A)
- TP53 (tumor protein p53)
- MPL (MPL proto-oncogene, thrombopoietin receptor)
- DNMT1 (DNA methyltransferase 1)
- USP7 (ubiquitin specific peptidase 7)
- GLI2 (GLI family zinc finger 2)
- SOD2 (superoxide dismutase 2)
- KDM4B (lysine demethylase 4B)
- CCAT1 (colon cancer associated transcript 1)
- TFRC (transferrin receptor)
- STAT3 (signal transducer and activator of transcription 3)
- S100A4 (S100 calcium binding protein A4)
- MGMT (O-6-methylguanine-DNA methyltransferase)
- CANX (calnexin)
- ERBB2 (erb-b2 receptor tyrosine kinase 2)
- SCML2 (Scm polycomb group protein like 2)
- OTX2 (orthodenticle homeobox 2)
- DDX3X (DEAD-box helicase 3 X-linked)
- MYCN (MYCN proto-oncogene, bHLH transcription factor)
- ESR2 (estrogen receptor 2)
- MYC (MYC proto-oncogene, bHLH transcription factor)
- IRS2 (insulin receptor substrate 2)
- SKP2 (S-phase kinase associated protein 2)
- ZIC2 (Zic family zinc finger 2)
- VAV1 (vav guanine nucleotide exchange factor 1)
- PDGFRA (platelet derived growth factor receptor alpha)
- GSTP1 (glutathione S-transferase pi 1)
- NRBP2 (nuclear receptor binding protein 2)
- RASSF1 (Ras association domain family member 1)
- PLK1 (polo like kinase 1)
- MYCL (MYCL proto-oncogene, bHLH transcription factor)
- SMARCA4 (SWI/SNF related BAF chromatin remodeling complex subunit ATPase 4)
- CXCR4 (C-X-C motif chemokine receptor 4)
- BMI1 (BMI1 proto-oncogene, polycomb ring finger)
- HIC1 (HIC ZBTB transcriptional repressor 1)
- PTCH2 (patched 2)
- PTCH1 (patched 1)
- ERBB4 (erb-b2 receptor tyrosine kinase 4)
- EGFR (epidermal growth factor receptor)
- UHRF1 (ubiquitin like with PHD and ring finger domains 1)
- EHMT1 (euchromatic histone lysine methyltransferase 1)
- KDM4C (lysine demethylase 4C)
- NTF3 (neurotrophin 3)
- PIN1 (peptidylprolyl cis/trans isomerase, NIMA-interacting 1)
- FLI1 (Fli-1 proto-oncogene, ETS transcription factor)
- KMT2B (lysine methyltransferase 2B)
- PTGDS (prostaglandin D2 synthase)
- APC (APC regulator of Wnt signaling pathway)
- EZH2 (enhancer of zeste 2 polycomb repressive complex 2 subunit)
- KIF14 (kinesin family member 14)
- PROM1 (prominin 1)
- FOLR1 (folate receptor alpha)
- MELK (maternal embryonic leucine zipper kinase)
- CCDC8 (coiled-coil domain containing 8 subunit of 3M complex)
- CTNNB1 (catenin beta 1)
- MIR100HG (mir-100-let-7a-2-mir-125b-1 cluster host gene)
- POU5F1 (POU class 5 homeobox 1)
- PIK3CG (phosphatidylinositol-4,5-bisphosphate 3-kinase catalytic subunit gamma)
- SMYD4 (SET and MYND domain containing 4)
- KMT2D (lysine methyltransferase 2D)
- L3MBTL3 (L3MBTL histone methyl-lysine binding protein 3)
- EPHB2 (EPH receptor B2)
- PTTG1 (PTTG1 regulator of sister chromatid separation, securin)
- EIF4EBP1 (eukaryotic translation initiation factor 4E binding protein 1)
- NTN1 (netrin 1)
- MIR378A (microRNA 378a)
- SCG5 (secretogranin V)
- SPINT2 (serine peptidase inhibitor, Kunitz type 2)
- S100A6 (S100 calcium binding protein A6)
- MIR323A (microRNA 323a)
- BRCA2 (BRCA2 DNA repair associated)
- KAT6A (lysine acetyltransferase 6A)
- HGF (hepatocyte growth factor)
- SUFU (SUFU negative regulator of hedgehog signaling)
- S100A10 (S100 calcium binding protein A10)
- L3MBTL2 (L3MBTL histone methyl-lysine binding protein 2)
- SHH (sonic hedgehog signaling molecule)
- CCNE1 (cyclin E1)
- ATOH1 (atonal bHLH transcription factor 1)
- BRD2 (bromodomain containing 2)
- ALK (ALK receptor tyrosine kinase)
- STRADA (STE20 related adaptor alpha)
- SNAP25 (synaptosome associated protein 25)

Gene set: Childhood Medulloblastoma
